Organism: Homo sapiens
Source: miEAA, NPInter mature

microRNAs (19):
- hsa-miR-34b-3p
- hsa-miR-379-3p
- hsa-miR-1288-3p
- hsa-miR-221-3p
- hsa-miR-548b-3p
- hsa-miR-7-2-3p
- hsa-miR-183-3p
- hsa-miR-1303
- hsa-miR-103b
- hsa-miR-150-3p
- hsa-miR-222-3p
- hsa-miR-1298-5p
- hsa-miR-1269a
- hsa-miR-2276-3p
- hsa-miR-512-3p
- hsa-miR-219a-1-3p
- hsa-miR-4313
- hsa-miR-411-3p
- hsa-miR-194-5p

microRNA set: DACH1
